amyloidosis
Homo sapiens, Alliance of Genome Resources disease annotations

A disease of metabolism that is characterized by extracellular tissue deposition of mis-folded amyloid fibrils built up by twisted protofilaments, deposited in the spaces between the cells of vital organs, causing disruption of organ tissue structure and function. These deposits may result in a wide range of clinical manifestations depending upon their type, location, and the amount of deposition.

Identifier: DOID:9120
Synonyms: amyloid disease; amyloidoses
Parent terms: is a Proteostasis Deficiencies
Child terms with annotated genes: Muckle-Wells syndrome (2); immunoglobulin light chain amyloidosis (3); Familial Amyloidosis (14); Amyloid Neuropathies (5); amyloidoma (3); cerebral amyloid angiopathy (8)
Evidence codes: IAGP association of genotype and phenotype; IDA direct assay; IEP expression pattern; IMP mutant phenotype

Associated genes (9):
- GOT1 (glutamic-oxaloacetic transaminase 1): implicated, IDA PMID:28390893
- TNFRSF1A (TNF receptor superfamily member 1A): marker, IEP PMID:14613268
- SERPINE1 (serpin family E member 1): implicated, IAGP PMID:23052617
- ADIPOQ (adiponectin, C1Q and collagen domain containing): marker, IEP PMID:22935190
- CSF1 (colony stimulating factor 1): marker, IEP PMID:12038073
- TREM1 (triggering receptor expressed on myeloid cells 1): marker, IEP PMID:31474164
- APCS (amyloid P component, serum): implicated, IMP PMID:12015594
- TNF (tumor necrosis factor): marker, IEP PMID:14613268
- TTR (transthyretin): implicated, IAGP PMID:15536615

Further genes annotated to more specific terms (23):
MMP3, OLR1, CCR1, OSMR, ITM2B, MMP2, FGA, TACSTD2, GPNMB, CLU, APOE, MME, NLRP3, IL1RN, TGFBI, AQP4, AOC3, GSN, POLA1, IL31RA, MMP1, CST3, APP
